Gene set: positive regulation of cell cycle phase transition
Species: Homo sapiens
Database: Harmonizome dataset GO Biological Process Annotations 2023
Description: Any process that activates or increases the frequency, rate or extent of cell cycle phase transition. (Gene Ontology, GO_1901989)
Link: http://amigo.geneontology.org/amigo/term/GO_1901989
Set type: biological process
Association: gene-biological process associations from curated gene annotations
Measurement: association by literature curation

Genes (18):
ATAD5, CDC73, CRNN, CUL3, DDRGK1, DYRK3, EZH2, GLI1, KLHL18, NANOGP8, NPM1, PAGR1, PEX2, PHB2, PLCG2, SACK1D, STXBP4, ZNF16
